TISSUES, CELL TYPES AND ENZYME SOURCES (part 6 of 6)
Homo sapiens, Enrichr library TISSUES Curated 2025

Set type: genes or proteins expressed in a tissue or cell type
Resource: https://tissues.jensenlab.org/Search

Genes, continued:
SLC25A18, UBXN10, TGFBRAP1, ADAMTS20, TBC1D20, CD302, DET1, ZDHHC9, KIF7, MAP10, OR2M4, INKA1, SLC6A3, APOE, SVIL, TTC12, ERP27, PIP4K2C, UNC119, LRRC8C, RPL4, CASZ1, RAB42, CALCA, PIGC,
ATP8A1, SLC35E4, PPP3R1, MMADHC, ANXA4, ABTB2, SLC1A2, HDAC1, ARHGAP24, TRPC1, AURKC, CIP2A, LANCL3, FAM114A2, KCNK13, GTF3C5, CDKN1B, PAPOLG, GAREM1, PAMR1, TBC1D32, NBEAL1, SLAMF6, TIMM10, TLNRD1,
SLC6A11, ANKMY2, PIGY, GPD2, STAP1, PDCD7, TRADD, INPP1, WSCD2, COL15A1, ACP7, ACTG1, VWA8, RDH11, KLRK1, NSMCE2, BDH2, TM9SF3, ZSWIM1, BDH1, PTMS, GALNT1, EXOC1, MMP12, PTGFRN,
CBLN2, MMS19, APOA1, FKRP, CACTIN, DGLUCY, SNX5, RAB21, AEBP2, RAB3GAP1, SNRPA, RIMBP2, KLHL14, LOXL4, EPB41, IFI30, MEDAG, PRSS12, NKG7, TMEM233, CNTLN, ZDHHC24, KDSR, PI4KB, PIWIL2,
FUS, TPSAB1, TEX264, BCOR, MEGF6, MLNR, RRS1, LTBP4, RPL23A, AK4, PEX3, HHIPL1, CPNE3, MAPK8, SEC22A, SLC7A14, MIMS2, PRR12, RPL39, SMIM3, ODAD4, RASSF6, CCR7, UFSP2, SLC22A11,
ELAVL4, ERCC6L2, ACOT9, FEV, ATP5PF, WDR62, LENG9, STOM, LYPD3, ATG10, DEFB106B, ACTL8, TFDP2, ZNF501, UBE2J1, CABLES2, NTRK2, COX15, GBGT1, NADSYN1, RHOXF2, TNFAIP8, OR52H1, OR5P2, CYTIP,
SCN5A, UBXN7, OTUB1, MAPRE2, CACNG6, NPNT, QSER1, HERPUD2, EEF1G, RASL10B, VENTX, SIAH3, PURB, NBPF4, ABHD2, ZNF280D, MALL, UTY, PROC, MSH3, PKMYT1, SPNS3, TENM1, SSUH2, ADA,
PIGT, CKB, HS6ST1, KIF15, POLR2F, NPM3, ZNF770, GGCT, PPP2R3C, NDST2, POLK, TTC1, FAU, MTNR1A, CARMIL3, GLB1L3, IVD, CSF2, CERS3, RBMXL2, AMBN, PLPPR3, CSNK2A3, ANKRD34A, KCNH5,
TASOR, PTGES, FIGN, GALR3, SNX24, ATF7, RFX2, NTM, TRIR, TRIM5, KANK4, BCL2L2, CLEC3A, AHI1, RHCG, UFC1, RBM39, GH2, NDST4, LEFTY2, UQCRC1, TEKT4, ANKH, GAPDHS, DRC3,
DDX27, CHMP1A, HSFX2, ID4, FBXW12, SLC26A2, SPAG16, ZNF830, CNGA1, CD244, CCNQ, HDAC4, TEX44, ADAM15, LCA5, OR2M3, USP39, MAML3, GP1BA, IGFBP7, EIF3K, CHST12, SNX31, SLC34A1, TCEAL2,
ZNF263, XPC, SPRR2D, TMEM216, NUBP2, CACNA1C, GMCL1, ZNF148, DPY19L3, IL11, ASTN2, SMG1, CCL4, RAB22A, ISG20L2, PHC1, ADCY7, TUBB3, SLC39A11, HPDL, CD80, HNRNPA0, NDUFS1, GDAP2, ASCL1,
TUT1, SNTG2, MEIS2, LZTFL1, ZBTB48, MTA2, YARS2, MDK, PHLDA3, CAMK1D, DOT1L, ACAN, HHATL, FLRT3, KDELR3, TSPY10, CLCN5, BORCS8, UBL4A, ZNF2, GRIP2, NKAIN1, DERL1, MYL4, CIMAP1C,
POLR1D, CD151, METRN, CRISP2, ZNF567, PRUNE2, ANKRD35, HAVCR1, RASGRF1, FAM89B, ZNF621, KCNJ13, ANGEL2, ADCYAP1, GSG1, TMC4, FKBP2, PPP4R3C, NDUFS4, SEPTIN10, CPB1, OR2A5, NAT8, PPP1R13L, EBAG9,
H1-7, ARMC5, CNTN5, IL36RN, RNF170, ARPC5L, TMA16, ACTR5, ZNF43, TMT1A, SOX5, MINDY3, NANOS3, FIGNL1, RBM46, NOSIP, TMEM186, FIBP, REG3G, AADAT, GPC2, PRDM16, DTX3, ELAPOR2, NEURL2,
CATSPER1, ACTRT1, PRR5L, PERP, SLC10A5, RBM4B, MRPL37, PDK2, NFATC2, HECTD1, PHF1, CCDC187, C1QTNF7, RCL1, NDE1, FBXL3, DOHH, NEUROG3, TEAD2, CYP4F22, PHEX, SNX20, RBM44, ECI1, MYD88,
HELZ2, ARHGAP32, HOXA7, AP3M1, LOX, AMN1, TUBB8, TNNC2, RELT, TMEM178A, LRRC56, PLK1, MTMR6, COL1A1, ABHD12B, MAP2K6, PPARGC1A, PCDHA8, KIF1C, HBD, MVB12B, MYOCD, HM13, EOGT, DENND1A,
COBL, CCNDBP1, PSMA5, IL17C, SUMF2, CRYBB3, COA5, STON1, KITLG, RAP2A, LDAF1, PSIP1, ATG7, THAP6, PRPF40A, ZNF503, SLC2A12, TEX29, SLC38A3, AADACL3, MNDA, HDDC2, TNMD, CALCB, PRSS21,
TM4SF1, PIK3C3, SRGAP2, MRC1, YY1AP1, MRPS16, IL16, ZNF669, HMGB4, MRTFB, TAF3, TMTC2, AURKA, DIRAS2, TMEM94, EEF1D, SERPINB5, OSGEPL1, RC3H1, RNF31, SPINT1, POLD2, HS3ST3B1, SLC38A10, DEFB125,
SLC25A23, TSEN15, TMPRSS12, DFFA, CTSC, TARDBP, PRKAR1A, EFHD2, ITGA1, PROX1, MPZL3, ZMPSTE24, SLC8A2, CNRIP1, RPL26L1, KLRG1, MKNK1, XKR3, SLC6A19, SH3KBP1, MMUT, GSAP, URM1, KCNH3, SAXO1,
KCND3, SMYD2, RTKN2, RBIS, WDR35, HIPK2, DPYD, PABPC3, LIPM, PROK1, ST3GAL5, DOCK8, CNTN3, NCOA5, PYY, PPP2R1A, CCDC82, MARVELD1, CYREN, ARHGEF9, DHX16, ASPDH, CTNNB1, MVB12A, SIRPD,
IFNA13, KCNG1, RSRC2, SPI1, TOR1A, DNAJC8, DOCK1, HSPB3, MPC2, ARHGEF19, LHX4, KLHL34, PSD3, ATOX1, SCN2B, FAM47E-STBD1, PCDHGB7, B3GALT4, FXYD3, MYADML2, CARD6, HS6ST3, VARS2, MC2R, SYP,
SLC1A5, PPIG, ITGB1BP1, TSLIG3B, INTS6, ZNF385A, MEST, PGF, NDUFC1, HLX, FAXDC2, VIPAS39, NOSTRIN, GADD45B, TONSL, ZNG1E, LPCAT1, SYF2, B3GALT1, RIMS3, PTPRR, RGS20, NRG3, SLC4A10, MON1A,
UBA1, SMCO1, TMEM53, LDHC, PSMG4, CPT2, FAR2, REXO4, RNF150, GBP6, EIF4A1, MAGEA4, FBXO6, ALDH2, LOC107987479, SCNN1B, ZBTB24, DPEP2, PRP4K, GNRHR, UNC50, RNASE13, NEGR1, TMTC3, EME2,
COMMD5, NKIRAS1, KRTAP11-1, FICD, GLRB, DEFB128, PABIR2, PBK, TAF1B, DBF4B, NPPA, FARP1, EIF4ENIF1, SLC52A3, NEK3, POU3F4, MYO10, TMOD1, KLF10, CAMK2B, ANKIB1, IFITM1, BCAN, MGP, RASGRP1,
H1-4, BAHCC1, UBE2E2, MAP7, GP5, KBTBD6, SFTPC, ARGLU1, CNOT3, G6PC1, DEDD2, ITCH, KRT31, SLC2A9, SELPLG, SOCS6, GRPR, WT1, MRPS33, TSPAN5, HBG2, TSNARE1, STC1, BRSK1, MYH4,
ASB12, SAMD15, OXSR1, TEX10, ADAM12, CMTM1, SRPX2, POLR3A, MYOM2, CAMKV, NTAN1, RBM47, GCHFR, FBXL8, TJP2, SLC60A1, NSDHL, ZC3HAV1, GMPPA, KCNJ18, TARBP2, RGPD8, ZC3H15, MYL1, NKAPD1,
GOLGA4, FGF7, RILPL1, MARCO, USP54, SLC5A3, GLI1, LGMN, CD160, EIF4E3, OR1Q1, FOXI2, GNAI1, LRIG3, CCDC93, COL8A1, ARHGAP30, SMNDC1, AP1M2, SMR3B, RRAS, VSIR, GATA6, PALS1, GALK1,
TMEM242, STMN2, SLC15A1, MRPL34, ADRB3, CCDC40, BMERB1, WDR18, SWT1, GCSH, RNASE6, SUSD3, GRB14, ACSL3, BCKDHB, RACGAP1, HOXD10, PLP1, RFK, EPHB6, ARPIN-AP3S2, IDO1, LCLAT1, ORAI3, BMP5,
ZNF771, AACS, SRL, NUS1, PPIC, GSPT1, CD81, ELOVL2, OR10A3, TACC1, KLHL25, ARHGAP15, INTS6L, SMIM11, CPT1A, ERLEC1, GPX3, SLCO1A2, RPIA, SPACA5, CYB5R5, DDX4, AHRR, UBE2C, ZEB2,
SLC30A3, DPM2, AK9, CES5A, SYNRG, SLC18B1, SNX2, TRPM4, PLAGL1, PGBD5, CCDC124, CMTM7, DUS2, KLHL13, ARID1B, RTL4, TBC1D9B, HSPB1, RHOT2, AMOT, IGFLR1, CUL7, CLIP3, WNT7B, ALAD,
HEY2, RMDN3, CTRB2, NDUFA2, CSRP2, DYNLRB1, M6PR, CDK8, SLC11A1, SLC71A1, MRPS18A, IGFBP1, TWF1, DUSP12, PI4K2B, AGPAT3, COPG2, EFTUD2, DLC1, DCAF7, CD82, OR8J1, FTCD, PDHX, EFCAB7,
SHISAL2A, KRABD1, SYCP2L, BRCA1, DAND5, GNA11, ZNF746, TSSK2, AGTPBP1, SHOC2, TMEM200A, GDF11, CAMK2N2, C2CD2, PIR, PGM2L1, SEC61A2, CACNA2D1, KLHL41, CLEC4E, ERBIN, DGKZ, NSRP1, GFOD1, SLC22A5,
SLC9D1, RAPGEF1, TCIM, DIRAS3, SEPTIN1, DAPL1, EFEMP2, THRB, RNASE9, SIL1, DNAH11, UBR1, MRPL53, SALL2, MRPS18B, UBFD1, MELK, PLCH1, KIFC1, NELFA, TG, CAMSAP3, AP4M1, PCGF2, DAG1,
SMAD4, BAHD1, GPR137, NSUN3, SEMA4A, FAM184A, NAA30, PSMD11, ECE1, APCDD1L, ROBO1, BATF3, PTGFR, RSKR, ANO10, LCE3D, SLC25A3, SLC16A11, MIDEAS, CHFR, GNAZ, NPY1R, ACOX1, ALOX12B, COQ10B,
PGM1, EVI2B, GET3, PGGHG, CPAMD8, CKMT2, SNX11, TULP3, FGG, S100A1, RIN2, PCDHA5, GAD1, ZFPL1, LHX6, NBPF26, ZFP3, TGM3, RNF217, LILRB5, GDF2, ST6GALNAC2, PDHB, GRIN2C, CSRNP1,
GKN2, NPY, KANSL1L, TERT, POPDC3, SMG8, H3-5, PRDM4, DZANK1, USP9Y, EXOSC1, HPD, HNRNPUL1, NVL, TMBIM4, NXPH4, PSENEN, NR3C1, COX4I1, PPT2, CENPT, SLC35D2, VWA1, TMEM196, BMP7,
KRT35, PDCD10, ZNF606, BPIFA1, TMEM151B, DDX1, RNF32, EDC4, NRBF2, RAP1B, COL9A3, P4HB, DNAJC5, TLL2, CHTOP, RFC3, SP6, LRWD1, AP1AR, NUP210, ZNF444, GABRD, STXBP5, CLTCL1, MARCHF2,
ANLN, PTPRK, SLC35G3, LY6G6C, LIME1, SERF2, MFAP2, VAMP4, USP1, QKI, PRKACB, IP6K1, KIFBP, ZFAND5, ALG1, ALDH8A1, RAI1, CR2, DHX38, EEFSEC, ERI2, CXCL14, FOXB1, SH3PXD2A, RAB13,
ODF1, RNF114, NR2F6, ARMH4, TIRAP, GGT1, CS, TOR2A, PIEZO2, ANP32B, GPR4, POLR2E, SNAP47, MARCKS, SLC10A2, HEATR9, SERTM1, FHIP1A, SLC17A5, MRPL10, CYP27A1, TERF2, ARAF, EIF2S1, ZIC3,
SSX4B, BRCA2, HGSNAT, CDKN1C, UCN2, ARID1A, CLASRP, COL6A3, PA2G4, SCEL, GLRX2, ETS2, SRSF6, KRTAP24-1, LMTK2, ELFN2, RAPH1, ICAM2, ABHD11, VWA5B1, MDC1, CCDC136, ZNF33B, SPPL2B, BAALC,
FTO, FCN3, ZNF852, UROC1, RPL35, VPREB3, CITED2, FGFR3, VSIG4, CNTN1, BOC, CLCNKA, CYP17A1, CCNK, SEPTIN9, S100A4, WDR89, SAXO2, H2BC9, ZNF675, PI3, PRMT3, EIF3A, SHLD1, GPD1,
NFYA, SUMO2, LSM8, MINDY2, HPGD, CMAS, TRIOBP, CACHD1, SLC22A14, PCLO, IFI6, TMEM65, CCIN, DHRS11, KRTAP9-8, NR3C2, IQGAP2, SH3BP1, DPP6, UAP1, CEMIP2, HMG20B, SYNE3, GXYLT1, ZNF225,
VN1R1, CALD1, CARD19, ULK4, TMSB15B, AUP1, TRAPPC10, IL2RB, SORCS1, MIXL1, DEPDC4, CST3, IFI35, PSMG3, GPS2, MLH3, PLXNA3, PNCK, NFATC4, IL4I1, PPP1R9A, SOCS5, MCM10, ASPM, GPR37,
TSG101, SLC27A4, CACNA1G, METTL3, STIP1, INSL4, GFOD2, TMEM169, CEMIP, SPATA31A3, NUDT18, SPINK6, SMG5, LAMA2, LRPAP1, HYI, ADGRG4, HEG1, KNDC1, SFRP5, OMD, KIF2A, GALR1, FAM168B, EPHX1,
CASC3, P4HTM, RFXANK, TSPAN6, SPDYE2, NIT2, GPR55, ETV6, DPAGT1, OTUD6B, SUGT1, NR4A1, SLC48A1, TEDDM1, OXLD1, MYBL2, PHETA1, GGA3, CAPZA3, HBB, KRT79, GTF2I, TSEN54, LMBR1, ANKRD20A1,
ADAMTS9, PPP4R2, GRN, MS4A8, PITX2, CBX4, CEP85, C1QTNF8, PRUNE1, OTX1, MRPL16, ZBED8, SUMO1, MSS51, LIPH, MINDY1, TRIM69, ZNF572, PPM1M, MDGA1, CLASP1, DNAAF6, QSOX2, EVL, TRPC3,
ZNF641, SF3A1, HOXA5, LYZL6, THRA, TULP1, KAT5, PTH1R, AMELX, NDUFAF4, SLC39A3, NR2E3, MVD, MAU2, HLA-DRB5, C2CD2L, PRRC2A, CERCAM, CREBL2, ACOT7, SLC25A10, MBOAT7, SOX14, SF3A3, SUGP2,
ZNF799, CTSB, SORBS2, MEIOC, CR1L, HSD3B1, MRNIP, ZNF768, PRORP, NAV3, FRS3, IL18R1, ACAP2, CDKL1, FRAS1, SMYD3, PPFIA3, SCRIB, E4F1, PADI6, ATXN7, DNASE1L2, CUTA, SLC2A3, KIF12,
GDI2, OSR1, NCS1, MYCBPAP, CXCR5, ZFYVE26, SOS2, VARS1, EFCAB12, CALM1, COX7B, FAM76B, REV1, MT1H, SNX32, CFAP46, EPPK1, FAH, TRAF7, PROB1, ITGB7, EXOC6, DYRK4, FCGR3B, RAB17,
TYRP1, KRTAP10-7, BTBD2, DCK, NRXN1, RFTN1, DDRGK1, TAOK2, SLC35A1, PSMD3, KIF13B, COX6B1, MTFMT, MCF2L, MIDN, RAPGEF5, SNX15, EVC, POU5F2, TKFC, RHPN1, TSGA10, NFXL1, DOK5, MRPL33,
MUC2, RALYL, SKIC3, FMNL3, S1PR4, EPC2, COXFA4, HAPLN1, TATDN3, FAIM2, RNFT1, CASTOR1, TULP4, MMP11, GLT8D2, TSPAN33, COG6, TXNDC5, GCM1, NKX2-8, DMRT2, CD200R1, METRNL, SGO1, CDH19,
PROCR, BRD8, FUBP1, CTIF, PRKCH, RNF26, CC2D2A, DNAJB1, RHOU, GBE1, SSR1, LAG3, MIPOL1, RD3, YIPF6, NHSL2, SLC39A4, LRP2, SERPINA6, C3, IGDCC3, MRGBP, TMEM71, AGA, TJAP1,
NPHP3, LMOD2, ITPRIPL2, KLRD1, DUOX2, PCDHA2, OAZ3, PLA2G2F, LTK, SBSN, SLC22A12, JTB, DNAH3, PXYLP1, CENPA, TMEM25, SLC9B2, PLSCR1, MKRN2, AKTIP, WDR75, TMEM132E, ZIC2, EPHA8, KLF17,
CAPZB, IL10RA, SLC27A3, FAM241A, PRRG1, CATSPERH, SMARCE1, PLA2G15, RNF121, GPR132, MGST3, GHR, CLINT1, MAPK9, CILP, MRLN, DYDC2, ADAM19, COG5, ANOS1, ZNF234, NR1H3, CDK6, EDNRB, TMEM61,
RAB39A, RASAL3, EMC2, DMRTA2, RPS19BP1, YJU2B, TUBB4A, SCFD1, KIAA0513, TMEM266, THBS3, GAB2, UBB, TIMM10B, EWSR1, PSORS1C2, DIPK2B, ZNG1A, CENATAC, DUSP5, MCUB, STMN3, DMPK, ZNF655, TNFRSF8,
ZNF85, EXO1, LEMD1, ZNF77, HNRNPL, NUCB1, RPS9, KCMF1, MAST3, DUSP16, AK5, PTH2R, TMEM131L, LIF, STAT4, PIK3C2G, SPATA31D4, ADD1, NIPSNAP1, MAGEA6, RHOB, MYCT1, OSBPL8, OGG1, KDM5D,
DEFA3, GPR35, PRPF39, SLC25A33, CAMK4, MAG, TTL, CRADD, VRK2, CYB561A3, LIMS2, RTP4, PAIP2B, FAM133B, SLC9A4, ZSCAN4, MMP10, SPTLC3, HS1BP3, MZB1, GPR137B, TMEM108, GOLM1, TPRA1, NAB2,
DOK1, HS2ST1, PUSL1, RAB11FIP2, RPRD1A, ANKRD10, TNFSF13B, TTC7B, EVI5, SDR9C7, STPG1, GID8, CLCN2, SKIC2, TBCEL, HSPA5, SIDT2, TRMT9B, REM2, SMIM10, DYNAP, EFS, TDO2, CD19, FEM1B,
TMTC1, METTL15, AIM2, SNTN, GGTLC1, MCCD1, SLC25A5, LYN, CLEC17A, RAD52, TRMT61B, CCDC146, CRYBB1, ISLR2, AAMDC, CBFA2T3, CNTRL, SUFU, IL32, CD200, SYCE3, INPP5A, TCF12, DDHD1, SLC35A2,
ZNF417, PTPN12, TMEM170A, CCNI, TMPRSS2, DNAJC16, SGK3, DGAT1, VPS72, TGFBR3L, TMEM74, CEP76, CA5B, ANKRD12, CEP63, RTRAF, CYP1B1, ANKRD7, SBF2, MAP4K2, THEM6, TAPT1, PIK3C2A, OIT3, NT5DC1,
MANSC1, TNFAIP6, LRTM3, ADRA2A, PI4KA, PHOX2A, RPL18, BCAS4, ATIC, ARCN1, TADA3, DTHD1, SYNE2, MTX1, MRI1, FBXO24, DZIP1, UBA52, ADGRE1, KYAT1, RHPN2, KRT38, FABP3, VHL, ITIH5,
CADM4, NBPF15, TTLL7, SLC4A4, PPP1R21, APOL4, ZNF860, TAF2, GJA9, ZSCAN32, PDLIM4, MYEF2, TGM6, ALX4, SP100, ARSL, DPY19L2, TSKS, WDR55, SPOCK3, GSTA2, KIF2C, ARMC2, BANF2, TRAPPC3,
GPRC5A, NEUROD1, BBS4, CCN4, RALGPS2, NUBPL, TTLL4, COMMD9, KIRREL3, MALT1, SLC36A3, CD300E, CHRNA10, USF2, ZNF479, PTCH1, TNFRSF10D, SNX1, CYP19A1, UGT2A2, RBMS3, PRR27, GLRA2, ACTN3, UNC13C,
SEMA4F, TNIK, EFCAB14, PACS1, DKKL1, SSX3, SLC25A35, SMOX, ZG16B, CD48, TRPA1, CYP39A1, GOLGA8B, GRIN2A, PUDP, NLRP2, SNRPN, HOMER1, CLK4, GHSR, ARPC4-TTLL3, MUCL3, R3HDM2, TBC1D2B, ATP5MC1,
CTNNBIP1, ZNF16, CFAP251, TMEM60, GMPR, NKRF, MDM2, ACOT4, SCIN, RASL11B, SWI5, POLN, AIF1L, COA3, NANS, EXOC3L1, DYM, TMCC1, LRRC4C, PGK1, GBA2, HNF4G, CTPS1, TMEM126B, HMGN1,
ALPG, PTPRB, CSF2RA, ABCC3, TTLL9, SRSF1, PSMB1, TRPT1, HAUS7, TREML1, TRPM3, USF1, DIO3, VGF, MTHFSD, CCDC85B, PDCD1LG2, KIR2DL3, NOL12, ARVCF, CMA1, CHRFAM7A, AMDHD1, FYB2, AKR1C4,
NEDD1, URB2, MAP7D3, CACNG3, H2AX, PRSS55, NDUFS8, SEPHS2, CD28, TINAG, CASKIN2, IFNAR2, IFITM3, CPTP, AFF1, TENM2, INCA1, TTBK2, KCNJ12, TCF7, TMEM97, SCAND1, CYLC1, ZNF544, C5AR1,
DERL2, BTN3A1, SLC41A3, MTMR4, SRPRA, KLK2, LBX1, PLLP, ENTPD7, TXLNB, IFT27, TPH1, IMPA1, AMBRA1, NOA1, SPDYE1, ATP11B, SCGB3A2, RNF111, ITSN2, COL4A6, PDZD8, TMBIM6, SNCG, SESTD1,
MYRFL, CTLA4, WDR4, ST8SIA6, SGPP1, SPATA4, KLF4, PDILT, RPS3, FLACC1, CNOT4, TMEM144, PHF23, SLCO2B1, SLC27A1, OTUD5, SLC10A1, TMEM207, AQP6, TRHR, MUCL1, TRPC6, DBI, CCNP, ZNF257,
HEXIM2, BTN2A2, RAB34, CDKAL1, KRT39, SPART, GJB6, NAA50, SLC44A1, TSSK3, FAM171B, PODXL2, TUBA3D, CCL20, UGT2A3, ANK3, GTSE1, CPNE2, HCAR2, CLEC7A, UBE2D2, MBIP, OTUD7A, ADCK2, ASB15,
ADAMDEC1, MAP3K11, FOXE1, CCDC180, MBLAC1, SF3B6, CUL4A, IRAG2, ARNT2, TTR, RTCA, PRDM2, WSB2, DUOX1, RBM10, POLE, ERICH3, CLEC12A, SIGMAR1, SLC35C1, APOL5, HGS, ANKRD1, TMUB1, ANKRD17,
ZNF319, ZNF598, GNE, PGLYRP4, RGS16, INHBE, NOXA1, TMEM35B, ATF7IP, ZSCAN5A, TMEM127, PAX9, DTNA, OR2A12, PGAP1, ACO1, TIGIT, ELOVL4, CAPN15, ASB13, SMPD1, CUTC, ZNF707, TRIM32, CBX8,
FLT3LG, SPTLC1, CRLF3, PLXND1, RPTN, TBC1D4, SERPINB3, LSR, CELA3A, KLK13, PIGU, EMC9, MPO, PCSK7, UGCG, PNLIP, ILK, EEF1AKMT4-ECE2, ZNF530, ALDH16A1, ISM2, RBM24, TRIQK, TMEM223, N4BP3,
CCNC, NAGA, FZD1, ITIH4, VWA3B, ZNF202, POLR3H, PRDX3, PPFIBP1, DEF6, HTR6, ENTPD5, DNM2, CADPS, DESI2, HSDL1, NUMA1, BEX5, FAM168A, S100P, NDUFAF3, SLC37A4, RAB5IF, AVPR1B, ARMC6,
TAC1, PJA1, GREM2, KRTAP9-9, RPL41, SH2D4A, ASIC5, HDHD3, MARVELD2, PIGZ, CDX2, LRRC38, TSPAN15, DDB1, MYBPHL, ACOT13, PSCA, KCNB2, PSMB5, LAMB1, LMF2, GJC2, PDE1C, SYTL5, SGCD,
RABIF, TRIM27, C1R, INSM2, NT5C3A, OR4D5, IL18RAP, POMZP3, NRN1, PKP2, PAXX, ZNF547, TNNI1, PCDHB10, INAVA, QSOX1, ZNF214, FBXO9, PPP1R26, CHCHD10, PPP4R3A, UHMK1, CD79A, APOL2, SHANK1,
TRMT11, HIP1R, BRMS1L, ARHGAP18, ADAM20, TGM4, ABCF3, MAEL, RORA, CDK7, SFTA2, KIN, SYPL2, KLHL15, OMA1, C2CD4C, MAGEA2B, NUSAP1, WDFY4, BICDL1, JAM3, GEMIN5, WAS, MRAP, L1CAM,
TOLLIP, AXIN1, PCDHB14, TGM1, FOXF1, CALM3, IL7, LEO1, LOXHD1, NIFK, SCN4B, INPP5D, MC1R, FOCAD, SPATA6L, CDK18, EIF1AX, SYT3, RANBP3, DPF1, DDX6, PLOD2, GPR107, GATA4, RBM18,
MSI1, SLC29A1, SCAF4, UBE2U, SURF1, PDE8A, CACNA1D, FGF3, PRAF2, CLPB, KRT73, MTSS2, ATG9B, JMJD7, LRRC49, GTPBP10, CCT4, HCAR3, BPTF, NEFM, PARD6B, CELA1, COPS6, EFHC1, DMTF1,
SARDH, ZNF592, ADGRG7, DACT2, FANCC, NIPSNAP2, CST8, SLC6A2, SNAP23, AKR1E2, GCFC2, POLR2I, COLGALT2, PRSS3, FBXO7, FUNDC2, ZFAND4, ARHGAP45, ERBB4, ZNF273, ELP5, USH1G, PPP1R3G, PCDHA4, SRRT,
ANKRD33, SLC20A1, JAKMIP3, SLC39A10, LDLRAD2, B3GLCT, DOK4, NR0B1, SDAD1, TPRG1, C1RL, BARX2, TEKT2, EXOC8, TSPO, SDE2, HADHA, CALHM2, CFHR1, PDE6B, COLEC11, POU4F2, MAP3K8, KCNJ6, JPT1,
KLKB1, HTR2A, HACE1, HTR5A, VAMP3, PPP1R3A, KRTAP13-3, HMGN5, PREX2, CDIP1, AAK1, MYZAP, EMC6, MAZ, PDE7B, SERPINE2, MED18, MTBP, SCGB1D2, LAPTM5, TACR2, GHRL, PPIB, MCRIP2, TNFRSF13B,
MARCHF3, KRT33A, SPAG6, SETD2, DEFB103A, MAN2B2, LRMDA, TEX12, APBB1IP, POLL, KRTAP5-10, HMGB2, GALNT2, SUZ12, MPP2, PIP5KL1, LZIC, AP2M1, RNASE2, HEMK1, CYBRD1, TNFRSF11B, CSE1L, ETNK2, EBNA1BP2,
F5, KCNV2, UFL1, STARD4, DCAF16, KCNK10, WDR41, ZNF57, KRT40, GSK3A, GNL3, MRPS21, TENT4A, TAF12, HECTD4, NELL1, CLIC6, MYH3, HLF, IGF2, TM9SF2, HSPB8, ZNF25, CSH1, TEKTL1,
CPAP, PAFAH2, SPESP1, SNUPN, NLRX1, TTF1, KRTAP19-8, SPHK1, CSNK1G1, GAD2, ENDOV, KDM5C, HLA-DMB, ZNF883, CCDC198, DUSP22, PSMD13, GKAP1, GNPAT, APMAP, PITPNB, LYPD4, NRG4, WNT6, RNF39,
BSG, AIFM2, KIF11, AHSA1, IFI16, CHRM2, GDNF, TMCO2, DIDO1, ZNF282, MBD4, B3GNT2, PIGP, CNIH4, CDK2, KIRREL2, SNAP91, CTDNEP1, SPTA1, SLC16A7, HJV, RSRC1, GABRA3, GRPEL1, ARIH1,
BUB3, DIAPH3, KRABD2, SCOC, NSFL1C, LPL, ATP5MC2, HADH, RB1CC1, MS4A6E, PPP2R3A, ZNF10, NT5E, TMEM87A, UBASH3B, RUVBL2, DOP1A, SETD7, NHSL1, KREMEN2, SNX14, MAST4, CDC37L1, TMED7-TICAM2, TLCD3B,
UHRF2, PCGF5, USP51, RESP18, KLHL31, RELL1, OR56A4, OR8B8, TAFA4, GALM, ZNF300, MUC7, H4C15, LOC102724197, ZNF45, DDX11, TEDC1, ZNF525, KISS1, SPTBN1, TMEM158, LYAR, RPL10L, ITGB3, IL17RB,
PTCHD1, ANAPC1, ALG10B, TMPO, TMEM88, RAB29, ANGPTL2, TLX3, PMP2, ZNF625, GSTP1, NEURL1B, GABRA1, CYP2C8, LPAR6, BLOC1S3, STBD1, MYO9B, ZNF670, TTLL1, TRNT1, RALGPS1, IFNA7, WFDC2, NLRC5,
DCLK1, CTNND1, MATN4, HSD11B2, ATG16L2, TM2D3, UXT, CMTR1, SPECC1L, KRTCAP3, ZNF585A, HTRA4, DTNB, CADM2, WASHC5, NUDT16L1, GALNTL5, ZC3H13, ADCYAP1R1, SET, SERPINA4, IQCJ-SCHIP1, LATS2, SLC7A13, KRTAP3-1,
ATG101, POGZ, NUDT9, ZNF35, TMEM182, SP4, GET4, OSTM1, COL7A1, GOLGA3, IL1RAP, ACAD11, TUBA4A, NFATC2IP, ZFAND2A, ZMYND15, SLFN12, PPP5C, ADAP1, AGRN, VGLL1, ANKRD53, LRRC15, RASSF7, LASP1,
B4GALT6, CYP11B2, SLC14A2, RDH13, EPB41L1, HENMT1, APOBR, DYNLT4, LMO1, NEBL, E2F2, CASS4, ITPKC, PGA4, RITA1, SKAP2, VGLL2, LGSN, HNRNPU, KRT81, SLC25A42, CIAO2B, ZNF345, NOP16, MRPL49,
ZMAT5, SPATC1, L3MBTL3, ADCY6, ANKRD26, ECM2, TLR1, SLC35F3, TMEM229B, ANXA5, ERAP2, ULK2, TMF1, NOTO, SMIM13, SENP2, DAXX, ST6GALNAC4, PEX26, PTRH2, BCORL1, STARD7, FGF21, CYP2W1, SERPINC1,
TOMM7, TMEM200B, SYNJ2, DNAJB4, NHS, EIF3M, TBX6, ZNF41, FAM186B, ARL13B, NTN5, ZMYND12, PLEKHG5, RNF113A, ARMCX4, DZIP1L, KIR2DL4, IL9, PAPSS2, ALKBH6, LGALS13, DOCK7, NCOA3, PLEKHG6, MED8,
GRHL1, LSMEM2, CSRNP3, SLC66A2, PELI2, CPE, DSE, STARD5, SPATA22, STK25, PYGO2, IRF9, COQ8B, ANKRD36C, PRKAA2, RNASEH2A, NFASC, ZNF524, RARA, TLX2, CNTNAP4, MOCOS, PSMB6, SKA3, SERPINB4,
ZNF764, KRTAP10-3, CHGB, KRTAP10-4, LBHD1, FLVCR2, IFNA5, CRISPLD1, ZNF76, ARSK, COXFA4L2, CERS1, RABGEF1, PRPF18, MOV10L1, CTNNA2, ATP10D, ADGRG3, HEBP1, PYM1, ARL6IP5, ZNF311, SOAT1, PDE7A, UNC80,
ADAMTS14, BLOC1S4, ANKRD28, WDR93, ZNF629, HSPB6, QPRT, TMEM132A, PRKD1, SMC4, BOP1, ZCCHC2, DCAF1, GP1BB, CLK3, CSH2, CEP41, HAUS1, PEF1, SEC24C, TLR6, ZNF543, TPPP, SHROOM1, NUP50,
HAUS2, TAFA1, ECHDC3, HYCC2, CD300LF, RER1, ANKS6, PLS1, CC2D2B, FOXRED1, RHNO1, ARL2BP, C1QA, E2F4, MAGEB1, PDIA6, APBA2, BRIX1, LMNTD2, ST6GALNAC6, GDAP1, KCTD12, HYLS1, OSBPL1A, FAM193B,
FADD, ANKRD24, METTL9, TMEM14C, PWWP3B, ANAPC10, ITGB2, RALA, CRLF1, ASTE1, IFI44, TOR1B, RAD17, ATP5MK, CLCN4, WHAMM, UBE2H, CST1, OPALIN, H2BC18, CCDC174, KCNJ3, MAGEA9, TMEM237, IRS1,
ARHGAP25, ANKRD6, G3BP2, ROGDI, PIM3, VMAC, TBC1D3B, PENK, KLC1, TARS1, SMOC2, CCDC43, SEC24B, SVOPL, SCD, ACAP3, CSMD2, MON2, BPIFB4, KPNB1, ACAD9, GPR146, TMSB4X, PRSS58, UQCRB,
FBXO21, ATP2A1, ZC3H8, SLC28A2, RBPMS, KRT32, NHP2, GABRE, RAX, BRINP3, CSTF3, GALNT18, LIN52, WDR49, RAB12, PPP2CA, REST, BCL2L10, ABHD17A, VWC2L, BNIP3L, ZDHHC19, MTHFD2L, MLEC, FERMT1,
FDXACB1, GZF1, POU2F1, FAM161B, PMPCB, CYP3A4, FBXO30, SLC37A2, EDC3, SESN3, ASIC3, SMIM12, DRC5, PSMC5, COTL1, COMMD1, FAM209A, FGA, TRIP6, ETV4, DVL3, MIER3, SSH2, TYW2, TOMM22,
ZNF69, GTF2H5, KCNMB1, TMEM255B, GPAT2, ATRX, FAM76A, MAPKAP1, DCLRE1B, TMEM168, PTPN1, CYBC1, PIGA, CLDN10, KRTAP10-12, STEAP2, COQ10A, PHYHIP, GPR176, KRTAP21-3, TMEM143, MOSPD1, H2BC1, EFHB, GRB7,
P2RY13, UCN, DNAJC9, DENND4B, SGSM3, TMX1, RMI1, NELL2, PITPNM1, EFCAB10, AEBP1, IFIT5, TRIM36
